# regulation of postsynapse organization

Organism: Homo sapiens
Source: SynGO expert annotations, shown on human orthologs

Genes annotated directly (55):
- ABHD17A (abhydrolase domain containing 17A, depalmitoylase): (Cultured neurons, RNAi / shRNA, Confocal, Western blot) PMID 27307232
- ABHD17B (abhydrolase domain containing 17B, depalmitoylase): (Cultured neurons, RNAi / shRNA, Over-expression, Confocal, Western blot) PMID 27307232
- ABHD17C (abhydrolase domain containing 17C, depalmitoylase): (Cultured neurons, RNAi / shRNA, Confocal, Western blot) PMID 27307232
- ADAM10 (ADAM metallopeptidase domain 10): (Intact tissue, Cultured neurons, Non-neuronal tissue, Genetic transformation, Over-expression, Antagonist / agonist, Confocal, Western blot) PMID 23083742
- AKT1 (AKT serine/threonine kinase 1): (Intact tissue, Over-expression, Confocal) PMID 26844834
- ARF4 (ARF GTPase 4): (Intact tissue, Cultured neurons, Genetic transformation, RNAi / shRNA, Over-expression, Confocal, Whole-cell patch clamp) PMID 23050017
- ARHGAP22 (Rho GTPase activating protein 22): (Cultured neurons, Over-expression, Confocal) PMID 21926414
- ASAP1 (ArfGAP with SH3 domain, ankyrin repeat and PH domain 1): (Cultured neurons, Over-expression, Confocal) PMID 23050017
- BAIAP2 (BAR/IMD domain containing adaptor protein 2): (Intact tissue, Cultured neurons, RNAi / shRNA, Over-expression, Microscopy) PMID 15673667
- CDC42 (cell division cycle 42): (Intact tissue, RNAi / shRNA, Confocal) PMID 25851601
- CDKL5 (cyclin dependent kinase like 5): (Intact tissue, Cultured neurons, RNAi / shRNA, Over-expression, Antibody, Confocal, Electrophysiology, IP + WB/MSMS) PMID 22922712
- CHMP2B (charged multivesicular body protein 2B): (Intact tissue, Cultured neurons, Genetic transformation, RNAi / shRNA, Over-expression, Electron Microscopy, Confocal, Wide-field fluorescence, Whole-cell patch clamp) PMID 25698751
- CHMP4B (charged multivesicular body protein 4B): (Cultured neurons, RNAi / shRNA, Confocal) PMID 25698751
- DACT1 (dishevelled binding antagonist of beta catenin 1): (Intact tissue, Genetic transformation, Confocal, Whole-cell patch clamp) PMID 20335472; (Intact tissue, Cultured neurons, Genetic transformation, Confocal) PMID 23826333
- DGKB (diacylglycerol kinase beta): (Intact tissue, Cultured neurons, Genetic transformation, Over-expression, Electron Microscopy, Confocal) PMID 20657643
- DISC1 (DISC1 scaffold protein): (Intact tissue, Cultured neurons, Over-expression, Confocal) PMID 23826333
- DVL1 (dishevelled segment polarity protein 1): (Intact tissue, Cultured neurons, Over-expression, Confocal) PMID 23826333
- EPHA7 (EPH receptor A7): (Intact tissue, Cultured neurons, Genetic transformation, Microscopy, Whole-cell patch clamp) PMID 24707048
- GHRL (ghrelin and obestatin prepropeptide): (Intact tissue, Over-expression, Confocal) PMID 22516464
- GHSR (growth hormone secretagogue receptor): (Intact tissue, Antagonist / agonist, Confocal) PMID 22516464
- GRID1 (glutamate ionotropic receptor delta type subunit 1): (Intact tissue, Genetic transformation, Antagonist / agonist, Antibody, Confocal, Whole-cell patch clamp, Electrophysiology, Western blot, Biochemical fractionation) PMID 25721396
- HNRNPK (heterogeneous nuclear ribonucleoprotein K): (Cultured neurons, RNAi / shRNA, Confocal, Electrophysiology) PMID 24990929
- HNRNPM (heterogeneous nuclear ribonucleoprotein M): (Cultured neurons, RNAi / shRNA, Wide-field fluorescence) PMID 22238095
- HSPA8 (heat shock protein family A (Hsp70) member 8): (Cultured neurons, Antagonist / agonist, Confocal) PMID 28234934
- IL1RAPL1 (interleukin 1 receptor accessory protein like 1): (Cultured neurons, Over-expression, Confocal) PMID 21926414
- ITSN1 (intersectin 1): (Cultured neurons, RNAi / shRNA, Confocal) PMID 19258322
- LRFN2 (leucine rich repeat and fibronectin type III domain containing 2): (Intact tissue, Genetic transformation, Electron Microscopy, Microscopy) PMID 28604739
- MARK2 (microtubule affinity regulating kinase 2): (Cultured neurons, RNAi / shRNA, Over-expression, Antibody, Confocal, IP + WB/MSMS) PMID 22807451
- MINK1 (misshapen like kinase 1): (Cultured neurons, RNAi / shRNA, Antibody, Western blot, Biochemical fractionation, Confocal) PMID 21048137
- NCAN (neurocan): (Cultured neurons, Antagonist / agonist, Confocal) PMID 30356641
- NF1 (neurofibromin 1): (Intact tissue, Cultured neurons, Genetic transformation, Over-expression, Antibody, Confocal) PMID 22105171
- NRCAM (neuronal cell adhesion molecule): (Intact tissue, Genetic transformation, Antibody, Electron Microscopy, Confocal, Whole-cell patch clamp) PMID 25143608
- NRP2 (neuropilin 2): (Intact tissue, Genetic transformation, Electron Microscopy, Microscopy, Whole-cell patch clamp) PMID 20010807
- PAFAH1B1 (platelet activating factor acetylhydrolase 1b regulatory subunit 1): (Cultured neurons, Genetic transformation, Two-photon microscopy) PMID 23483716
- PAK3 (p21 (RAC1) activated kinase 3): (Intact tissue, Over-expression, Confocal) PMID 25851601
- PLPPR4 (phospholipid phosphatase related 4): (Intact tissue, Cultured neurons, Genetic transformation, Confocal, Field recordings) PMID 27453502
- PSEN1 (presenilin 1): (Intact tissue, Cultured neurons, Non-neuronal tissue, Genetic transformation, Confocal, Western blot) PMID 23083742
- PSEN2 (presenilin 2): (Intact tissue, Cultured neurons, Non-neuronal tissue, Genetic transformation, Confocal, Western blot) PMID 23083742
- PTPRF (protein tyrosine phosphatase receptor type F): (Cultured neurons, RNAi / shRNA, Over-expression, Confocal, Whole-cell patch clamp) PMID 15750591
- RAPGEF4 (Rap guanine nucleotide exchange factor 4): (Cultured neurons, RNAi / shRNA, Confocal) PMID 19734897
- RBMX (RNA binding motif protein X-linked): (Cultured neurons, RNAi / shRNA, Wide-field fluorescence) PMID 22238095
- RHEB (Ras homolog, mTORC1 binding): (Cultured neurons, Over-expression, Confocal) PMID 24889507
- ROR2 (ROR family WNT receptor 2): (Cultured neurons, RNAi / shRNA, Over-expression, Confocal) PMID 26003414
- RPS6KA5 (ribosomal protein S6 kinase A5): (Intact tissue, Genetic transformation, Microscopy) PMID 23077336
- SEMA3F (semaphorin 3F): (Intact tissue, Genetic transformation, Electron Microscopy, Microscopy, Whole-cell patch clamp) PMID 20010807; (Intact tissue, Genetic transformation, Antibody, Electron Microscopy, Confocal, Whole-cell patch clamp) PMID 25143608
- SHANK2 (SH3 and multiple ankyrin repeat domains 2): (Intact tissue, Cultured neurons, RNAi / shRNA, Over-expression, Electron Microscopy, Confocal) PMID 21217644
- SHANK3 (SH3 and multiple ankyrin repeat domains 3): (Intact tissue, Cultured neurons, RNAi / shRNA, Over-expression, Electron Microscopy, Confocal) PMID 21217644
- TANC1 (tetratricopeptide repeat, ankyrin repeat and coiled-coil containing 1): (Intact tissue, Cultured neurons, Genetic transformation, Over-expression, Confocal) PMID 21068316
- TAOK2 (TAO kinase 2): (Cultured neurons, RNAi / shRNA, Confocal) PMID 28065648
- TIAM1 (TIAM Rac1 associated GEF 1): (Cultured neurons, RNAi / shRNA, Confocal) PMID 15721239
- TSC2 (TSC complex subunit 2): (Cultured neurons, Genetic transformation, Confocal) PMID 24889507; (Cultured neurons, Over-expression, Confocal) PMID 24889507
- VHL (von Hippel-Lindau tumor suppressor): (Intact tissue, Cultured neurons, Non-neuronal tissue, Genetic transformation, RNAi / shRNA, Over-expression, Antibody, Confocal, Western blot, Biochemical fractionation, IP + WB/MSMS) PMID 26972007
- WASL (WASP like actin nucleation promoting factor): (Intact tissue, Over-expression, Confocal) PMID 25851601
- WNT5A (Wnt family member 5A): (Cultured neurons, Over-expression, Confocal) PMID 27402827
- WNT7A (Wnt family member 7A): (Intact tissue, Cultured neurons, Genetic transformation, Over-expression, Confocal, Microscopy, Whole-cell patch clamp) PMID 21670302

Identifier: GO:0099175
Parent terms: under postsynapse organization
